CTD Gene-Chemical Interactions
Organism: Homo sapiens
Source: Harmonizome
Chemical-gene interactions curated from literature

## acetic anhydride
An acyclic carboxylic anhydride that has formula C4H6O3. (Chemical Entities of Biological Interest Ontology, CHEBI_36610)
Genes: APOB

## 3-((4-(4-chlorophenyl)piperazin-1-yl)methyl)-1H-pyrrolo(2,3-b)pyridine
Genes: DDC, DRD4, F3, NAIP, TNF

## 4-methyl-2,4-bis(4-hydroxyphenyl)pent-1-ene
Genes: ESR1, ESR2, ESRRA

## pyridine-4-aldoxime
Genes: ACHE, BCHE

## Hazardous Substances
Genes: CYP19A1

## (3Z)-3-(1H-pyrrol-2-yl)-methyllidene)-1-(1-(piperidylmethyl)-1,3-dihydro-2H-indol-2-one mesylate
Genes: BCL2, BCL2L1, CASP3, CYCS, TNFRSF10A

## copper (N-2-hydroxyacetophenone)glycinate
Genes: ABCC1, CASP3, CAT, GSTM1, GSTP1

## benzyloxycarbonyl-valyl-alanyl-aspartyl-fluoromethane
Genes: CASP3, MAP1LC3A

## 2-methoxy-3-O-sulfamoyl-17-cyanomethylestra-1,3,5(10)-triene
Genes: BIRC5, CASP3, CASP7, XIAP

## 5-chloro-2-methyl-4-isothiazolin-3-one
Genes: CCL4, IL2, IL6

## phenyl biguanide
A member of the class of biguanides that is biguanide in which one of the terminal nitrogen atoms is substituted by a phenyl group. (Chemical Entities of Biological Interest Ontology, CHEBI_75377)
Genes: TACR1

## 3-(2-(pyrrolidinyl)methoxy)pyridine
Genes: CHRNA4, CHRNB2

## 7,8-dihydro-8-oxoguanine
An oxopurine that is guanine in which the hydrogen at position 8 is replaced by an oxo group and in which the nitrogens at positions 7 and 9 each bear a hydrogen. (Chemical Entities of Biological Interest Ontology, CHEBI_52617)
Genes: OGG1

## N-(1-(2,3-dihydro(1,4)dioxin-5-yl)piperidi-4-yl)indan-2-ylamine
Genes: HTR1B

## Salts
Genes: TAS1R3, TRPM5, TRPV1

## 1-(3-(2-(1-benzothiophen-5-yl) ethoxy) propyl)-3-azetidinol maleate
Genes: TH

## 4,4-difluoro-4-bora-3a,4a-diaza-s-indacene
A BODIPY compound that has formula C9H7BF2N2. (Chemical Entities of Biological Interest Ontology, CHEBI_51107)
Genes: ABCB11

## 5-(N-benzyl-N-methylaminomethyl)-1--(2,6-difluorobenzyl)-6-(4-(3-methoxyureido)phenyl)-3-phenylthieno(2,3-d)pyrimidine-2,4(1H,3H)-dione
Genes: GNRHR

## 2,3-dimethoxy-6,6-dimethyl-5,6-dihydrobenzo(7,8)indolizino (2,3-b)quinoxaline
Genes: IL5, IL5RA

## propargyl alcohol
Genes: CYP2E1

## leukotriene A methyl ester
Genes: GSTZ1

## 1-(4-nitro-2-(trifluoromethyl)phenyl)-4-(3-(trifluoromethyl)phenyl)piperazine
Genes: KLK3

## naphtho(1,2-a)pyrene
Genes: AHR

## brucine N-oxide
Genes: CHRM1, CHRM2, CHRM3, CHRM4, CHRM5

## acyline
Genes: BAX, CASP3, CASP9, FAS, GNRH1

## N1-benzyl-4-methylbenzene-1,2-diamine
Genes: NOS2

## 5-((4-(2-(1-indolyl)ethoxy)-phenyl)methyl)thiazolidine-2,4-dione
Genes: PPARG

## disodium hexachloroplatinate
Genes: IL2, IL4

## Antimony Potassium Tartrate
Genes: ABCC1, ABCC2, MYCN, PML, RARA, SUMO1

## N-(2-(4-hydroxyphenyl)ethyl)-2-(2,5-dimethoxyphenyl)-3-(3-methoxy-4-hydroxyphenyl)acrylamide
Genes: CCND1, CDK2, CDKN1B, RB1

